positive regulation of calcium ion transport
Homo sapiens, Harmonizome dataset GO Biological Process Annotations

Any process that activates or increases the frequency, rate or extent of the directed movement of calcium ions into, out of or within a cell, or between cells, by means of some agent such as a transporter or pore. (Gene Ontology, GO_0051928)

Link: http://amigo.geneontology.org/amigo/term/GO:0051928
Set type: biological process
Association: gene-biological process associations from curated gene annotations
Measurement: association by literature curation

Genes (88):
THY1, NKX2-5, CAV1, PDPK1, ZP3, CACNB2, P2RX2, CXCL12, PLA2G1B, NPSR1, PLCG1, LPAR3, MCHR1, HCRT, GSTO1, F2, GCG, GPER1, PDGFRB, ABL1, HOMER1, XCL1, STIM1, LACRT, CCL5,
SRI, TRPC3, ATP2B2, TSPO, ATP1B1, BAK1, TRPV3, CXCL10, STIM2, RYR2, HAP1, P2RX5, CAMK2A, CXCL9, IL13, PLCG2, BAX, ADCYAP1R1, CAPN3, CCL3, P2RX7, WNK3, GSTM2, DRD1, JPH2,
BDKRB1, LGALS3, F2R, SLC9A1, TRDN, P2RX3, EDNRA, AKAP6, CD19, F2RL3, HTT, CCR1, CCL2, OGA, MYLK, ARRB2, CXCL11, CRACR2A, CRH, P2RX4, PDGFB, AQP2, CACNA1D, CEMIP, ANK2,
FFAR1, TRPV2, CASK, TRPC6, STC1, PKD2, S100A1, ORAI1, TRPC1, GRM6, SNCA, WFS1, UCN
